Organism: Homo sapiens
Source: Harmonizome dataset GO Biological Process Annotations 2025
Set type: biological process
Association: gene-biological process associations from curated gene annotations
Measurement: association by literature curation

Genes (15):
- ROCK1 (Rho associated coiled-coil containing protein kinase 1)
- MTMR1 (myotubularin related protein 1)
- MTMR3 (myotubularin related protein 3)
- IGBP1 (immunoglobulin binding protein 1)
- IGBP1C (IGBP1 family member C)
- SRC (SRC proto-oncogene, non-receptor tyrosine kinase)
- MTMR2 (myotubularin related protein 2)
- SMG7 (SMG7 nonsense mediated mRNA decay factor)
- MTMR9 (myotubularin related protein 9)
- CDK5RAP3 (CDK5 regulatory subunit associated protein 3)
- SMG6 (SMG6 nonsense mediated mRNA decay factor)
- SMG5 (SMG5 nonsense mediated mRNA decay factor)
- PPP1R17 (protein phosphatase 1 regulatory subunit 17)
- NHLRC1 (NHL repeat containing E3 ubiquitin protein ligase 1)
- INPP5K (inositol polyphosphate-5-phosphatase K)

Set: regulation of dephosphorylation
Any process that modulates the frequency, rate or extent of removal of phosphate groups from a molecule. (Gene Ontology, GO_0035303)
Link: http://amigo.geneontology.org/amigo/term/GO:0035303
